Organism: Homo sapiens
Source: Probes & Drugs

Targets (8):
- FTL (ferritin light chain): biochemical pActivity 4.6
- LMNA (lamin A/C): biochemical pActivity 5.0
- OPRK1 (opioid receptor kappa 1): biochemical pActivity 5.01
- RORC (RAR related orphan receptor C): biochemical pActivity 4.62
- ALDH1A1 (aldehyde dehydrogenase 1 family member A1): biochemical pActivity 4.35
- POLB (DNA polymerase beta): biochemical pActivity 5.6
- FFP: biochemical pActivity 4.25
- LEF: biochemical pActivity 4.6

Compound: ML138 Analog
